Organism: Danio rerio
Source: ZFIN single-gene phenotypes, by affected structure or process
Aspect: biological process

Genes whose perturbation gives this phenotype (2):
- gper1 (G protein-coupled estrogen receptor 1): (decreased process quality) gper1<ecu18/ecu18> (AB) ZDB-PUB-210402-2
- fshb (follicle stimulating hormone subunit beta): (delayed) fshb<umo1/umo1> (AB) ZDB-PUB-141115-3

Phenotype: vitellogenesis
The production of yolk. Yolk is a mixture of materials used for embryonic nutrition.
Identifier: GO:0007296
Synonyms: yolk formation; yolk production
Parent terms: is a cytoplasm organization; part of female gamete generation
